# neurodevelopmental disorder with hypotonia, poor growth, dysmorphic facies, and agammaglobulinemia

Organism: Drosophila melanogaster
Source: Alliance of Genome Resources disease annotations
Evidence codes: IEA electronic annotation

A syndrome characterized by early infantile onset of hypotonia, feeding difficulties, poor overall growth, dysmorphic facies, profound developmental delay, and recurrent upper and lower respiratory infections associated with agammaglobulinemia that has material basis in homozygous mutation in the SEL1L gene on chromosome 14q31.

Associated genes (1):
- Hrd3 (HMG-coA reductase degradation 3): implicated via orthology, IEA based on SEL1L (Hsa)

Identifier: DOID:0070812
Synonyms: NEDHGFA
Parent terms: is a autosomal recessive disease; is a agammaglobulinemia; is a Facies; is a Neurodevelopmental Disorders; is a Muscle Hypotonia
